Organism: Caenorhabditis elegans
Source: Alliance of Genome Resources disease annotations
Evidence codes: IEA electronic annotation

Associated genes (41):
- acn-1 (Inactive angiotensin-converting enzyme-related protein): marker via orthology, IEA based on ACE (Hsa)
- cyp-23A1 (CYtochrome P450 family): marker via orthology, IEA based on CYP2E1 (Hsa)
- cyp-33A1 (CYtochrome P450 family): marker via orthology, IEA based on CYP2E1 (Hsa)
- cyp-33B1 (CYtochrome P450 family): marker via orthology, IEA based on CYP2E1 (Hsa)
- cyp-33C1 (CYtochrome P450 family): marker via orthology, IEA based on CYP2E1 (Hsa)
- cyp-33C11 (CYtochrome P450 family): marker via orthology, IEA based on CYP2E1 (Hsa)
- cyp-33C12 (CYtochrome P450 family): marker via orthology, IEA based on CYP2E1 (Hsa)
- cyp-33C2 (CYtochrome P450 family): marker via orthology, IEA based on CYP2E1 (Hsa)
- cyp-33C3 (CYtochrome P450 family): marker via orthology, IEA based on CYP2E1 (Hsa)
- cyp-33C4 (CYtochrome P450 family): marker via orthology, IEA based on CYP2E1 (Hsa)
- cyp-33C5 (CYtochrome P450 family): marker via orthology, IEA based on CYP2E1 (Hsa)
- cyp-33C6 (CYtochrome P450 family): marker via orthology, IEA based on CYP2E1 (Hsa)
- cyp-33C7 (CYtochrome P450 family): marker via orthology, IEA based on CYP2E1 (Hsa)
- cyp-33C8 (CYtochrome P450 family): marker via orthology, IEA based on CYP2E1 (Hsa)
- cyp-33C9 (CYtochrome P450 family): marker via orthology, IEA based on CYP2E1 (Hsa)
- cyp-33D1 (CYtochrome P450 family): marker via orthology, IEA based on CYP2E1 (Hsa)
- cyp-33D3 (CYtochrome P450 family): marker via orthology, IEA based on CYP2E1 (Hsa)
- cyp-33E1 (CYtochrome P450 family): marker via orthology, IEA based on CYP2E1 (Hsa)
- cyp-33E2 (CYtochrome P450 family): marker via orthology, IEA based on CYP2E1 (Hsa)
- cyp-34A1 (CYtochrome P450 family): marker via orthology, IEA based on CYP2E1 (Hsa)
- cyp-34A10 (CYtochrome P450 family): marker via orthology, IEA based on CYP2E1 (Hsa)
- cyp-34A2 (CYtochrome P450 family): marker via orthology, IEA based on CYP2E1 (Hsa)
- cyp-34A5 (CYtochrome P450 family): marker via orthology, IEA based on CYP2E1 (Hsa)
- cyp-34A6 (CYtochrome P450 family): marker via orthology, IEA based on CYP2E1 (Hsa)
- cyp-34A7 (CYtochrome P450 family): marker via orthology, IEA based on CYP2E1 (Hsa)
- cyp-34A8 (CYtochrome P450 family): marker via orthology, IEA based on CYP2E1 (Hsa)
- cyp-34A9 (CYtochrome P450 family): marker via orthology, IEA based on CYP2E1 (Hsa)
- cyp-35A1 (CYtochrome P450 family): marker via orthology, IEA based on CYP2E1 (Hsa)
- cyp-35A2 (CYtochrome P450 family): marker via orthology, IEA based on CYP2E1 (Hsa)
- cyp-35A3 (CYtochrome P450 family): marker via orthology, IEA based on CYP2E1 (Hsa)
- cyp-35A4 (CYtochrome P450 family): marker via orthology, IEA based on CYP2E1 (Hsa)
- cyp-35A5 (CYtochrome P450 family): marker via orthology, IEA based on CYP2E1 (Hsa)
- cyp-35B1 (CYtochrome P450 family): marker via orthology, IEA based on CYP2E1 (Hsa)
- cyp-35B2 (CYtochrome P450 family): marker via orthology, IEA based on CYP2E1 (Hsa)
- cyp-35B3 (CYtochrome P450 family): marker via orthology, IEA based on CYP2E1 (Hsa)
- cyp-35C1 (CYtochrome P450 family): marker via orthology, IEA based on CYP2E1 (Hsa)
- cyp-35D1 (putative cytochrome P450 cyp-35D1): marker via orthology, IEA based on CYP2E1 (Hsa)
- cyp-36A1 (putative cytochrome P450 CYP36A1): marker via orthology, IEA based on CYP2E1 (Hsa)
- dach-1 (CYtochrome P450 family): marker via orthology, IEA based on CYP2E1 (Hsa)
- haf-7 (HAlF transporter (PGP related)): implicated via orthology, IEA based on TAP1 (Hsa)
- haf-8 (HAlF transporter (PGP related)): implicated via orthology, IEA based on TAP1 (Hsa)

Further genes annotated to more specific terms (2):
cnp-2, Y46B2A.3

Disease: extrinsic allergic alveolitis
An interstitial lung disease involving inflammation of alveoli and smallest airways (bronchioles) of the lung caused by an allergic reaction to inhaled organic dusts containing microorganisms or proteins, and chemicals. Symptoms include chills, cough, fever, malaise, shortness of breath, loss of appetite and weight loss.
Identifier: DOID:841
Synonyms: extrinsic allergic alveolitides; hypersensitivity pneumonitides; hypersensitivity pneumonitis
Parent terms: is a respiratory allergy; is a interstitial lung disease
Child terms with annotated genes: bird fancier's lung (2)
